Gene list: GOBP_SOMATOSTATIN_RECEPTOR_SIGNALING_PATHWAY
Species: Mus musculus
Database: MSigDB 2026.2.Mm, GO biological process
Description: somatostatin receptor signaling pathway
Exact source: GO:0038169

Members (6):
Sstr3, Sstr2, Sstr4, Sstr1, Sstr5, Sst
